# negative regulation of cellular response to oxidative stress

Organism: Drosophila melanogaster
Source: Gene Ontology annotations
Aspect: biological process
Evidence codes: IMP mutant phenotype

Any process that stops, prevents or reduces the frequency, rate or extent of cellular response to oxidative stress.

Genes annotated directly (1):
- Egm (Enigma): involved in, IMP PMID:16434470

Further genes annotated to more specific terms (1):
Vdup1

Identifier: GO:1900408
Synonyms: down regulation of cellular response to oxidative stress; down-regulation of cellular response to oxidative stress; downregulation of cellular response to oxidative stress
Parent terms: is a negative regulation of cellular process; is a regulation of cellular response to oxidative stress; is a negative regulation of response to oxidative stress
Regulates: negatively regulates cellular response to oxidative stress
Child terms with annotated genes: negative regulation of removal of superoxide radicals (1)
